MLXIP (Homo sapiens): relations recorded in MSigDB transcription factor motif sets

MLXIP has its expression controlled by ARNT; LEF1; MAX; MYC; SREBF1; STAT4; STAT5A; TCF3.